# nuclear-transcribed mRNA poly(A) tail shortening

Organism: Rattus norvegicus
Source: Gene Ontology annotations
Aspect: biological process
Evidence codes: IBA biological aspect of ancestor; IEA electronic annotation; ISO sequence orthology; ISS sequence or structural similarity

Shortening of the poly(A) tail of a nuclear-transcribed mRNA from full length to an oligo(A) length.

Genes annotated directly (9):
- Parn (poly(A)-specific ribonuclease): acts upstream of or within, ISO | involved in, IBA; ISO
- Pan2 (poly(A) specific ribonuclease subunit PAN2): involved in, IEA; IBA; ISO
- Mlh1 (mutL homolog 1): acts upstream of or within, ISO
- Cnot7 (CCR4-NOT transcription complex, subunit 7): acts upstream of or within, ISO | involved in, ISO
- Pan3 (poly(A) specific ribonuclease subunit PAN3): involved in, IEA; ISO
- Pnldc1 (PARN like ribonuclease domain containing exonuclease 1): involved in, IBA; IEA; ISO
- Cnot3 (CCR4-NOT transcription complex, subunit 3): involved in, IBA; IEA
- Cnot6 (CCR4-NOT transcription complex, subunit 6): involved in, ISS; IBA; ISO
- Zfp36 (zinc finger protein 36): acts upstream of or within, ISO | involved in, IBA; ISO

Genes annotated directly: involved in, IBA (9):
Cnot2, Cnot6l, Cnot9, Noct, Pde12, Samd4a, Zfp36l1, Zfp36l2, Zfp36l3

Identifier: GO:0000289
Parent terms: is a nuclear-transcribed mRNA catabolic process; part of nuclear-transcribed mRNA catabolic process, deadenylation-dependent decay
